Transcription factor: DMRT1 (doublesex and mab-3 related transcription factor 1)
Species: Homo sapiens
Database: ChEA3 tissue library, hematopoietic
Content: genes co-expressed with the factor in samples of this tissue

Co-expressed genes (300):
LL22NC03-84E4.11, AC074338.5, HTR5BP, CICP26, AKR1B1P8, CCNC, GPR155, SLC41A3, HECW2, MYEOV, MED4, PLA2G4B, EPS15P1, SLC51B, SPINK9, TNIP3, GS1-44D20.1, NOS2P3, FAM78B, OR4A1P, RP11-531F16.3, BTNL9, IARS2, WNT3A, ONECUT3,
FBXL22, IDUA, DCLK1, TACC2, RP3-358H7.1, OR5W1P, CFAP97D1, CD300LG, TPM3P3, BP-2168N6.1, PRYP4, CTC-461H2.2, OR7D1P, RP11-162O12.1, RP11-131J4.12, HELT, RP11-480G7.3, PSG7, RP11-570J4.2, RP11-735A19.3, OR4A42P, RP11-77K12.7, TPD52L3, OR11G1P, KLK11,
F10, PGBD5, PDE4A, MAGEA11, ISLR2, KLK7, TOMM22P4, OR4A10P, RP3-425C14.7, SMIM31, RP4-800G7.2, PDE8A, BMS1P3, VN1R7P, KCTD19, CYP3A43, CICP27, OR5D17P, PALMD, HERC2P8, PLPP2, CHCHD2P7, RP11-566K19.12, HERC2P5, RP11-626I20.2,
RP11-809N15.3, OR4A5, RERG, DNAH7, RP11-1319K7.1, RP11-195E2.2, GABRG3, ANKS4B, RP11-29O6.2, LONRF2P1, MTND4P30, EID2B, RP11-66B24.3, SSX9P, ZNRD2, RP11-290L1.7, CICP20, HAP1, MATCAP2, SLC30A3, TFAP4, MRPS23, PSG1, RIMS2, DRAXIN,
PIGFP1, KCNN1, ELOCP31, MTFMT, RP11-382D8.5, ZBED8L, ABHD12B, MARVELD3, RPS10P28, MANSC1, SLC1A6, CDH17, WSCD2, UBP1, ARHGEF15, SLC52A1, DELEC1, FAM186A, DNASE1L3, RP11-209M4.1, F2RL3, HEATR3, TSPAN10, GTF2IRD2, FTLP5,
LBX2, CYP17A1, SSX6P, ZNF843, RP11-114G11.3, TRPV3, SSX2, FABP4, REEP2, DDX19A, PCDHB1, RP11-322D14.1, AP000936.1, CIART, LGI1, UNC13A, DUOX2, MAST1, KSR2, HCAR1, MIPEPP1, P2RX5-TAX1BP3, MOK, CASP14, PRYP3,
CFAP74, CAMK2B, USHBP1, CA5A, AL023875.1, MRM2, CCDC158, RP11-709P2.1, RP4-673D20.6, STMND1, GGT5, MYH7B, RP11-343B22.2, DENND2A, HTR3D, RP11-359I18.1, ACR, C5AR2, RP3-417G15.1, SKOR2, CA13, ZNF382, SLC24A2, TMPRSS2, MPLKIP,
PTGR2, PCDHB13, BHMT, TERB1, COX18, MOCS3, ESR2, MTND1P10, ARHGAP26, RASEF, GXYLT1, OR1AB1P, CRIPTO3, RP1-296G17.3, ACKR5, OR4A41P, RP11-820K3.3, COL28A1, ZNF747, CRB3, PRSS27, FBXO25, GYG2P1, MOBP, GPIHBP1,
SSTR2, AC073657.1, CHST5, TPRG1L, MLIP, AL596220.1, UBTFL1, CYTH2, GHR, CARD14, OFD1P11Y, TMEM134, SLC29A4, NEK5, PCDHGA8, ASIC1, ZNF793, RP11-347C12.3, PRKN, WTIP, NLRP11, RAB36, ZNF682, NIPA2P5, TDRD1,
HTR1D, SLC51A, CCDC152, COQ10BP2, PLA2G4C, ZDHHC8BP, ZFP14, AC010287.1, PGM5P2, TNNT2, USP29, CES1P1, GGT6, TRPC2, ABCA8, FER1L4, DNAJC22, HNRNPA1L3, CCDC40, VIRMA, CTD-2206N4.4, LRMDA, BMPR1A, ABCB5, FTLP6,
WBP2NL, METTL8, GK5, HSD3BP2, CCL16, TAF8, RP11-728D14.6, RP5-1041C10.3, SLC7A14, CCDC157, HSD17B2, MAPK13, CLCN2, CCL14, ULK4P1, SLC30A2, C3orf70, SLC25A34, ANKUB1, ATP6V0D2, ZNF283, GALNT16, MOGAT3, MARCHF9, PDCD5P2,
VSTM4, RP11-244F12.1, CTD-2014B16.1, LACRT, ELAPOR1, ZNF490, TCF23, NOTCH4, MAS1, WNT9B, RP11-548K12.12, TPT1P11, RP11-380D15.2, RP11-268I9.4, RP11-339B9.1, PROSER3, TLCD2, ANXA13, MRPS17P1, ABHD3, SLC35F1, GEMIN6, ZNF773, PROM2, HAMP
